Organism: Escherichia coli K-12 MG1655
Source: iModulonDB, dataset precise815
Method: independent component analysis of an RNA expression compendium
Expression variance explained: 0.06%

Member genes:
- ymgD (b1171): PF16456 family protein YmgD [Function unknown]
- ymgG (b1172): PF13488 family protein YmgG [Function unknown]
- ymgI (b4593): uncharacterized protein YmgI

iModulon: SG_ymgI iModulon
Category: Unknown
